# Malformations of Cortical Development, Group II

Organism: Homo sapiens
Source: Enrichr library DisGeNET
Set type: genes associated with a disease
Resource: https://www.disgenet.org

Genes (84):
- RD3 (RD3 regulator of GUCY2D)
- LDHA (lactate dehydrogenase A)
- PEX16 (peroxisomal biogenesis factor 16)
- LIN7A (lin-7 cell polarity scaffold A)
- ABI2 (abl interactor 2)
- NMNAT1 (nicotinamide nucleotide adenylyltransferase 1)
- HTC2 (hypertrichosis 2 (generalized, congenital))
- CRX (cone-rod homeobox)
- PROK2 (prokineticin 2)
- ARX (aristaless related homeobox)
- PEX14 (peroxisomal biogenesis factor 14)
- FMR1 (fragile X messenger ribonucleoprotein 1)
- PRMT6 (protein arginine methyltransferase 6)
- PROKR2 (prokineticin receptor 2)
- XPR1 (xenotropic and polytropic retrovirus receptor 1)
- THBS1 (thrombospondin 1)
- RPGRIP1 (RPGR interacting protein 1)
- SDC2 (syndecan 2)
- RPE65 (retinoid isomerohydrolase RPE65)
- STX7 (syntaxin 7)
- PEX12 (peroxisomal biogenesis factor 12)
- CRB1 (crumbs cell polarity complex component 1)
- TUBA1B (tubulin alpha 1b)
- WDR62 (WD repeat domain 62)
- PDGFRB (platelet derived growth factor receptor beta)
- PCM1 (pericentriolar material 1)
- PEX26 (peroxisomal biogenesis factor 26)
- LARGE1 (LARGE xylosyl- and glucuronyltransferase 1)
- GUCY2D (guanylate cyclase 2D, retinal)
- TUBGCP6 (tubulin gamma complex component 6)
- ABL1 (ABL proto-oncogene 1, non-receptor tyrosine kinase)
- PEX2 (peroxisomal biogenesis factor 2)
- GDF6 (growth differentiation factor 6)
- TUBGCP4 (tubulin gamma complex component 4)
- PEX5 (peroxisomal biogenesis factor 5)
- DMD (dystrophin)
- DCX (doublecortin)
- FLNA (filamin A)
- KIAA0319 (KIAA0319)
- TULP1 (TUB like protein 1)
- AIPL1 (AIP like 1 HSP90 co-chaperone)
- IFT140 (intraflagellar transport 140)
- PEX3 (peroxisomal biogenesis factor 3)
- CDK5 (cyclin dependent kinase 5)
- LRAT (lecithin retinol acyltransferase)
- LOC102723407 (immunoglobulin heavy variable 4-38-2-like)
- TUBB3 (tubulin beta 3 class III)
- S100A6 (S100 calcium binding protein A6)
- IP6K1 (inositol hexakisphosphate kinase 1)
- PEX6 (peroxisomal biogenesis factor 6)
- DYNC1H1 (dynein cytoplasmic 1 heavy chain 1)
- PAFAH1B1 (platelet activating factor acetylhydrolase 1b regulatory subunit 1)
- PEX11B (peroxisomal biogenesis factor 11 beta)
- FBXO41 (F-box protein 41)
- RDH12 (retinol dehydrogenase 12)
- IGHV3-69-1 (immunoglobulin heavy variable 3-69-1 (pseudogene))
- OCRL (OCRL inositol polyphosphate-5-phosphatase)
- PKD1 (polycystin 1, transient receptor potential channel interacting)
- PEX10 (peroxisomal biogenesis factor 10)
- KCNJ13 (potassium inwardly rectifying channel subfamily J member 13)
- PEX1 (peroxisomal biogenesis factor 1)
- LCA5 (lebercilin LCA5)
- SCN1A (sodium voltage-gated channel alpha subunit 1)
- PLK4 (polo like kinase 4)
- IQCB1 (IQ motif containing B1)
- DAG1 (dystroglycan 1)
- KIAA0319L (KIAA0319 like)
- POMT1 (protein O-mannosyltransferase 1)
- PEX19 (peroxisomal biogenesis factor 19)
- FGF13 (fibroblast growth factor 13)
- CEP290 (centrosomal protein 290)
- IMPDH1 (inosine monophosphate dehydrogenase 1)
- SLC20A2 (solute carrier family 20 member 2)
- LIN7B (lin-7 cell polarity scaffold B)
- SPATA7 (spermatogenesis associated 7)
- TUBA8 (tubulin alpha 8)
- ARFGEF2 (ARF guanine nucleotide exchange factor 2)
- PDGFB (platelet derived growth factor subunit B)
- DCDC2 (doublecortin domain containing 2)
- PCYT1A (phosphate cytidylyltransferase 1A, choline)
- RELN (reelin)
- TUBA1A (tubulin alpha 1a)
- IGHV3OR16-7 (immunoglobulin heavy variable 3/OR16-7 (pseudogene))
- PEX13 (peroxisomal biogenesis factor 13)
